# syndactyly-telecanthus-anogenital and renal malformations syndrome

Organism: Mus musculus
Source: Alliance of Genome Resources disease annotations
Evidence codes: IEA electronic annotation

A syndrome characterized by toe syndactyly, telecanthus and anogenital and renal malformations that has material basis in heterozygous mutation in the FAM58A gene on chromosome Xq28.

Associated genes (1):
- Ccnq (cyclin Q): implicated via orthology, IEA based on CCNQ (Hsa)

Identifier: DOID:0111931
Synonyms: STAR; STAR Syndrome; Syndactyly with Renal and Anogenital Malformations; toe syndactyly, telecanthus, and anogenital and renal malformations
Parent terms: is a autosomal dominant disease; is a syndactyly; is a syndrome; is a Urogenital Abnormalities; is a Hypertelorism
